# Granulocyte, Esophagus

Organism: Homo sapiens
Source: CellMarker 2.0
Tissue: Esophagus
Condition: normal

Marker genes (1):
- CLC (Charcot-Leyden crystal galectin): experiment (PMID 34389613)

Cell Ontology: CL:0000094
Papers: Clonally expanded, GPR15-expressing pathogenic effector T H 6 cell are associated with eosinophilic esophagitis. Science immunology 2021 (PMID 34389613)
